# regulation of lymphocyte activation

Organism: Macaca mulatta
Source: Gene Ontology annotations
Aspect: biological process
Further genes annotated only to more specific terms: 302
Evidence codes: IEA electronic annotation

Any process that modulates the frequency, rate or extent of lymphocyte activation.

Genes annotated directly (2):
- AXL (AXL receptor tyrosine kinase): involved in, IEA
- LAX1 (lymphocyte transmembrane adaptor 1): involved in, IEA

Identifier: GO:0051249
Parent terms: is a regulation of leukocyte activation
Regulates: regulates lymphocyte activation
Child terms with annotated genes: regulation of natural killer cell activation (18); regulation of lymphocyte differentiation (102); regulation of lymphocyte proliferation (133); regulation of T cell activation (234); regulation of B cell activation (74); negative regulation of lymphocyte activation (97); positive regulation of lymphocyte activation (197); regulation of immunological synapse formation (2)
